# syndromic X-linked intellectual disability Cabezas type

Organism: Homo sapiens
Source: Alliance of Genome Resources disease annotations
Evidence codes: IAGP association of genotype and phenotype

A syndromic X-linked intellectual disability characterized by intellectual deficit, muscle wasting, short stature, hypogonadism, and abnormal gait, with variable occurrence of prominent lower lip, kyphosis, joint hyperextensibility, tremor, decreased fine motor coordination and impaired speech that has material basis in mutation in the CUL4B gene on chromosome Xq24.

Associated genes (1):
- CUL4B (cullin 4B): implicated, IAGP

Identifier: DOID:0060822
Synonyms: Cabezas syndrome; Cabezas syndrome; syndromic X-linked mental retardation 15; Cabezas X-Linked Mental Retardation Syndrome; CUL4B-RELATED X-LINKED INTELLECTUAL DISABILITY; mental retardation, X-linked, syndromic 15 (Cabezas type); MRSS
Parent terms: is a syndromic X-linked intellectual disability; is a hypogonadism; is a Growth Disorders
